anti-Mullerian hormone signaling pathway (GO:1990262)
Homo sapiens, miEAA, GO Annotations indirect mature

microRNAs (1):
hsa-miR-335-5p
